# PMC6627235-EMBJ-38-e101082-s004.xlsx-Proteins UP STIL-KO-Protein Symbol

Organism: Homo sapiens
Source: Enrichr library Rummagene signatures
Set type: gene sets mined from supplementary tables of open-access papers
Resource: https://rummagene.com/

Labelled up (61):
PDLIM1, ARHGAP18, RAB3C, TOP2A, FUCA2, FNBP1L, CAST, GLIPR2, TP73, CD44, TPD52, KPNA2, BLK, RRBP1, GLCCI1, RAB32, IGF2BP3, EAF2, GSN, PRKCQ, FAM114A1, RFTN2, IGLL1, KIF4B, P4HA2,
GMPPB, LMNA, UBE2J1, AK1, MYO6, EZR, ARVCF, KIF4A, SPG11, VCL, PUDP, NT5C1B-RDH14, ENTPD1, VAMP3, CCDC6, NT5C1B, GTPBP6, MOXD1, PLK4, MAPKAP1, PAPSS2, THNSL2, CD82, IGLL5, LCP1,
IMPDH2, ARID3A, PRODH, SDF4, ACOT7, IL16, ARFGAP1, ALCAM, PTS, PARK7, UBE2Q1

Study: PMC6627235
